Organism: Homo sapiens
Source: Enrichr library lncHUB lncRNA Co-Expression
Set type: genes whose expression correlates most with the named gene across public RNA-seq samples
Resource: https://amp.pharm.mssm.edu/lnchub/

Genes (100):
MMD2, TRIM67, PDZD2, GYG2, MMD, NLGN3, PRKAR2B, SHC3, GPD1, ACSL6, PCDHGC4, ZCCHC24, WASF3, NRXN1, RTN1, GRK3, LRRTM2, GAREM2, DENND5A, SCD5, CSPG5, KCNIP2, SEMA3G, LIPE, ECM2,
AOC3, ZDHHC22, CD300LG, SCRT1, APC2, TMOD2, AQP7, KCNJ9, ABCD2, CTIF, PEA15, GPATCH11, VXN, RASSF2, SEPTIN3, PLIN1, SORBS1, TIMP4, DGAT2, GPAM, NAP1L3, C14orf180, EBF1, NRSN1, SIK2,
GALNT13, ACACB, PCDHGA1, TRARG1, PCDHGA2, ACVR1C, KIAA0408, GPR146, ADGRB3, NRXN2, SLC19A3, FGF2, ADAM22, ATCAY, AMER2, VWC2L, PLIN4, ADIPOQ, CACNG2, TMEM151B, PID1, CIDEA, PDZD4, PHYHIPL, ALDOC,
PCDHGA3, ELMOD3, FABP4, LGALS12, CADM2, PCDHGC5, ATP6V1G2, LPL, CNTFR, PCDHGC3, LEP, CD36, PLAAT5, CIDEC, CNRIP1, TMEM132C, ITSN1, PCDHGB5, SLAIN1, LRRTM3, KCNB1, PCOLCE2, PALMD, RTN3, MTURN

Set: KCNIP2-AS1
